# costamere

Organism: Gallus gallus
Source: Gene Ontology annotations
Aspect: cellular component
Evidence codes: IBA biological aspect of ancestor; IDA direct assay; IEA electronic annotation; ISS sequence or structural similarity

Regular periodic sub membranous arrays of vinculin in skeletal and cardiac muscle cells, these arrays link Z-discs to the sarcolemma and are associated with links to extracellular matrix.

Genes annotated directly (4):
- SMPX (small muscle protein X): is active in, IBA | located in, IEA
- SPTAN1 (spectrin alpha, non-erythrocytic 1): located in, IDA (part of skeletal muscle fiber) PMID:10497209
- SYNM (synemin): is active in, IBA | located in, IEA
- VCL (vinculin): located in, ISS; IEA

Genes annotated directly: located in, IEA (6):
- DMD (dystrophin)
- FXR1 (FMR1 autosomal homolog 1)
- HOMER1 (homer scaffolding protein 1)
- KRT24 (keratin 24)
- PGM5 (phosphoglucomutase 5)
- SVIL (supervillin)

Identifier: GO:0043034
Parent terms: is a cellular anatomical structure; part of myofibril
